Organism: Homo sapiens
Source: Enrichr library Virus-Host PPI P-HIPSTer 2020
Set type: human proteins that interact, or are predicted to interact, with a virus or viral protein
Resource: http://phipster.org/

Genes (47):
APP, ARHGEF4, ATXN3, B2M, BAG3, BRCA1, CD8A, CDK2, CLTCL1, CSNK2A1, ELAVL1, EPS15, EZR, FN1, GRB2, HGS, HSP90AA1, LILRB1, MAP3K1, MSN, MYH9, NUDT1, NUDT18, NUDT21, NUDT8,
PFAS, PSMD4, RAD23B, SFN, SQSTM1, SRC, STAT1, STAT3, SUMO1, SUMO2, TRIM28, UBC, UBD, UIMC1, VCAM1, VCP, YWHAB, YWHAE, YWHAG, YWHAH, YWHAQ, YWHAZ

Gene list: Yaba monkey tumor virus 86R
